Organism: Homo sapiens
Source: DSigDB
Evidence: text mining of abstracts

Genes named with it (2):
- ALOX5 (arachidonate 5-lipoxygenase): PMID 23682075, 23682075, 20190281, 20190281, 21176724, 23600541
- CYSLTR1 (cysteinyl leukotriene receptor 1): PMID 23472176, 20886028, 23504326, 23504326, 24244016, 23859232

Compound: leukotriene E4
